cysteine-type aminopeptidase activity
Candidozyma auris, Gene Ontology annotations

Catalysis of the hydrolysis of a single N-terminal amino acid residue from a polypeptide chain by a mechanism in which the sulfhydryl group of a cysteine residue at the active center acts as a nucleophile.

Identifier: GO:0070005
Parent terms: is a aminopeptidase activity; is a cysteine-type exopeptidase activity
Aspect: molecular function
Evidence codes: IEA electronic annotation

Genes annotated directly (2):
- B9J08_000871: enables, IEA
- B9J08_002962: enables, IEA
